Transcription factor: bab1 (bric a brac 1)
Species: Drosophila melanogaster
Database: TFLink, small-scale evidence

Targets (2):
- y (yellow): electrophoretic mobility shift assay [REDfly]; PMID 20965965, 29297463
- bab1 (bric a brac 1): DNase I footprinting,inferred by curator [ORegAnno,REDfly]; PMID 20965965, 12954775, 26578589
